microRNA set: ZNF214
Species: Homo sapiens
Database: miEAA, NPInter mature

microRNAs (1):
- hsa-miR-186-3p
